thickness
Homo sapiens, Harmonizome dataset GeneRIF Biological Term Annotations

Set type: biological term
Association: gene-biological term associations from literature-supported statements describing functions of genes
Measurement: association by literature curation

Genes (180):
SOST, GREM2, TNNI3, COL5A1, ICAM1, IGF1, KCNH2, TARDBP, CD40, TLR6, CD36, ITLN1, CFH, PLA2G7, IL18, NTM, TLR4, GH1, GADD45B, CHRNA4, KIDINS220, LAMB2, COL8A1, RCBTB1, IL17A,
ID3, POSTN, PLAT, APOA1, MTHFR, SELE, TPM1, ACSM3, MAOA, ITGB3, TNFSF11, ESR2, GYPA, CYP2C19, EDN1, KIF20A, SHOX, BCL2, OPA1, NCAM1, GFAP, GPX1, APOB, SERPINA12, PDGFRB,
NLRP3, PRELP, APP, GGT1, AGT, COMT, FN1, FGF7, GCKR, BRAP, AVP, PLIN2, IL10, CYP2D6, RBP4, HNRNPU, LEPQTL1, SIX6, FGFR2, ZNF804A, LDLR, CCR7, MIR29A, CYP17A1, AOC3,
TP53, GAD1, CYBA, CASP3, ITGAV, IL6ST, AMELX, HBA1, F3, IRS2, CRYAB, CPB2, CAV1, CD74, CFDP1, XIAP, CXCL16, WNT16, HTR2A, USF1, ZNF469, TERT, CDKN2A, NCAN, CD274,
GHRL, ADIPOQ, LCAT, SCARB1, TCF4, ACE, PITX2, SAA1, MYOC, DCDC2, VWF, APOE, MDM2, VDR, MARK2, F7, CNTNAP4, CD14, ALB, CXCR6, IGFBP3, MTTP, ABCG8, TNNT2, IDO1,
REN, PON1, ADRB2, UMOD, VKORC1, TLR2, EDAR, IRX4, MMP9, ARG1, TMEM170A, RYR3, ESR1, TNF, SELP, DTNBP1, APOA4, DISC1, SLC26A4, TIMP1, TNFRSF11B, THBS1, PTX3, PCSK9, AMPD1,
MBL2, NOS3, CCL2, ADD1, DLX3, ERBB2, P4HA1, CCR5, PRKCH, BCAR1, PTH, PSEN1, CCR10, PPARG, BCHE, AGER, COL8A2, CX3CR1, GJB2, VEGFA, CX3CL1, LEP, CRP, MPO, CYP11B2,
APOA5, PAPPA, ADH1C, CYP7A1, DKK1
